Organism: Homo sapiens
Source: Harmonizome dataset PFOCR Pathway Figure Associations 2023
Set type: pathway

Genes (20):
DDX3X DNAJA1 EIF4A1 EIF4E EIF4G2 GARS1 GSPT1 HMGB1 HSP90AA1 HSPA8 KPNB1 MAPK1 METAP2 NEFH PAIP2 PDIA3 PPFIBP1 RPL10A RPL19 SCG2

Gene set: PMC2640456__F1a
Meta-analysis of microarray-derived data from PACAP-deficient adrenal gland in vivo and PACAP-treated chromaffin cells identifies distinct classes of PACAP-regulated genes (Pathway Figure Optical Character Recognition, )
Study: PMC2640456
Link: https://pfocr.wikipathways.org/figures/PMC2640456__F1a.html
